BIOCARTA_G1_PATHWAY
Mus musculus, MSigDB 2026.2.Mm, BioCarta pathways

Cell Cycle: G1/S Check Point. The G1/S cell cycle checkpoint controls the passage of eukaryotic cells from the first 'gap' phase (G1) into the DNA synthesis phase (S). Two cell cycle kinases, CDK4/6-cyclin D and CDK2-cyclin E, and the transcription complex that includes Rb and E2F are pivotal in controlling this checkpoint. During G1 phase, the Rb-HDAC repressor complex binds to the E2F-DP1 transcription factors, inhibiting the downstream transcription. Phosphorylation of Rb by CDK4/6 and CDK2 dissociates the Rb-repressor complex, permitting transcription of S-phase genes encoding for proteins that amplify the G1 to S phase switch and that are required for DNA replication. Many different stimuli exert checkpoint control including TGFb, DNA damage, contact inhibition, replicative senescence, and growth factor withdrawal. The first four act by inducing members of the INK4 or Kip/Cip families of cell cycle kinase inhibitors. TGFb additionally inhibits the transcription of Cdc25A, a phosphatase that activates the cell cycle kinases. Growth factor withdrawal activates GSK3b, which phosphorylates cyclin D, leading to its rapid ubiquitination and proteosomal degradation. Ubiquitination, nuclear export, and degradation are mechanisms commonly used to rapidly reduce the concentration of cell-cycle control proteins.

Members (26):
Abl1, Atr, Ccna1, Ccnd1, Ccne1, Cdc25a, Cdk1, Cdk2, Cdk4, Cdk6, Cdkn1a, Cdkn1b, Cdkn2a, Cdkn2b, Dhfr, E2f1, Gsk3b, Rb1, Skp2, Smad3, Smad4, Tfdp1, Tgfb1, Tgfb2, Tgfb3,
Trp53
